Relations of Homo sapiens CUL1 in MSigDB transcription factor motif sets, through Pathway Commons

CUL1 has its expression controlled by FOXO4; LEF1.